microRNA set: RFX2
Species: Homo sapiens
Database: miEAA, miRTarBase mature

microRNAs (9):
hsa-miR-335-5p, hsa-miR-611, hsa-miR-3131, hsa-miR-4695-5p, hsa-miR-3150b-5p, hsa-miR-151a-5p, hsa-miR-3150a-5p, hsa-miR-151b, hsa-miR-124-3p
